Phenotype: Echogenic fetal bowel
Species: Homo sapiens
Database: Human Phenotype Ontology gene annotations
Description: Echogenic bowel is defined as fetal bowel with homogenous areas of echogenicity that are equal to or greater than that of surrounding bone.
Identifier: HP:0010943
Synonyms: Echogenic bowel; Echogenic foetal bowel; Hyperechogenic fetal bowel; Hyperechogenic foetal bowel; Prenatal ultrasound: hyperechogenic bowel
Parent terms: is a Fetal ultrasound soft marker; is a Abnormal fetal gastrointestinal system morphology

Genes with this phenotype in their diseases (6):
- GNB2 (G protein subunit beta 2): neurodevelopmental disorder with hypotonia and dysmorphic facies (OMIM:619503, 1/12)
- KMT2D (lysine methyltransferase 2D): choanal atresia-athelia-hypothyroidism-delayed puberty-short stature syndrome (OMIM:620186, 2/9)
- LBR (lamin B receptor): Greenberg dysplasia (OMIM:215140, 2/3)
- PIGY (phosphatidylinositol glycan anchor biosynthesis class Y): hyperphosphatasia with impaired intellectual development syndrome 6 (OMIM:616809, 1/2)
- UGGT1 (UDP-glucose glycoprotein glucosyltransferase 1): Congenital disorder of glycosylation, type IICC (OMIM:621381, 1/1)
- ZNF699 (zinc finger protein 699): DEGCAGS syndrome (OMIM:619488, 1/13)
